microRNA: hsa-miR-767-5p
Species: Homo sapiens
Database: DIANA-TarBase v9

Targets supported by HITS-CLIP (434):
PPP1R8, SORBS2, DENND4C, AGO4, SLU7, BICC1, KDM5A, RAB18, NPRL3, PAFAH1B2, PDXK, HTR2A, ITPR2, LMO4, TM9SF2, SMAD6, PLAU, ANKHD1-EIF4EBP3, FAR1, DDX59, ARPC2, MFHAS1, N4BP2L1, CSNK1A1, GOLGA8A,
HBB, ASPM, NIPSNAP2, NRP1, SERPINE2, MTMR1, MAST1, HDIP1, CYFIP2, PPM1A, HCN1, SCN2A, COL11A1, SERPINA5, GPAA1, TRAPPC13, GLB1, CTSF, DHX57, ENSG00000283782, EIF2AK4, FOSL2, CERS6, ATP1A1, SSBP2,
MAP7D1, EIF2S3, CD44, APPBP2, CAMSAP2, SH3RF1, MYBL1, CIAO3, SLC35F6, NOVA1, EIF6, SCYL2, UBR5, ADAMTS15, PTPRD, ADCY3, ATP2B1, ABCB10, NIPSNAP3A, KLHL42, TNIK, AMFR, ADGRG1, PROX1, JAZF1,
NCOA6, SIDT2, CADM2, PIAS4, TBL1XR1, MGA, HECTD1, STRAP, RAD50, SLC25A32, GRIA3, LGR4, HAT1, RANGAP1, GBF1, TUBB2A, DARS1, GGCX, SOX11, EIF2B2, TNRC18, FZD4, INPP5F, IFFO2, RETREG2,
ZWILCH, CNTNAP5, CDC20, ITPR1, TRPS1, DNAJB5, KLF3, FNBP1L, IP6K1, SLC40A1, CSMD1, ERCC6L2, MAGED2, KCND3, ATM, THBS1, BTRC, PCDH9, NFKB1, GRIN2A, ITCH, PLXNA4, PLEKHA1, AGO3, FAM168B,
EP300, VANGL1, EIF4ENIF1, WDR13, ZNF251, BICD1, FYCO1, ATP2A2, LRFN2, EIF4G2, KLHL17, DGKZ, DERL2, GGNBP2, NONO, SOX5, UBAP2, AK1, PEX5L, HMGCS1, ATP6V1C1, TEAD1, PTPRF, MADD, ARPC5,
KCNQ5, RABGAP1, SUSD3, IDH3B, PLS3, MAST2, SPRY1, MINAR1, ANLN, MMADHC, IREB2, AP5B1, DIP2B, UROD, WDFY3, ENSG00000272772, HSPA1B, EXTL2, ARHGAP23, RER1, TNKS2, SLC38A1, ADGRL3, LATS1, TAOK1,
ZNF292, RBM25, DST, MYOF, SRSF2, ARL2, STRN3, ADGRB3, RBFOX2, TJP1, PTPRJ, SPTBN1, LOC128125822, ABCF2-H2BK1, ENSG00000256646, PAFAH1B1, ATP11A, GLRX3, DUSP6, ZFY, DYNC1H1, ABCF2, ACVR2A, JARID2, SPECC1,
KCTD13, IAH1, ANKRD50, GSN, NFIA, ZCCHC10, ZNF652, ASAP2, ARAP3, TAPT1, TRMT61A, UBE2K, LRP1, UPF1, IRS2, ENPP5, TSC22D2, CPEB4, PCDH7, POGLUT2, POLR3C, TRANK1, EPHX1, FUT8, KIDINS220,
MED12, MED15, PELI1, PGM3, MAGI1, SNRPC, ST8SIA2, MARCHF6, ME1, MAPRE2, TMEM165, ANKHD1, OGT, ACAP2, OGA, ETS1, ADGRL1, UMPS, EMC6, SCOC, TEX2, TMEM63A, HIPK2, CHD5, SEC23A,
SUPT5H, SV2A, HUS1B, GRM1, ENSG00000289720, NDUFS4, TRAPPC8, VAPA, SRPK1, BCL9L, NCOA5, SKP1, VAT1L, CCT2, PTP4A1, ST18, AMER2, OPA1, REPS1, PCDH17, GLS, GPRIN3, ZEB2, CACNA2D1, PNPLA6,
DCLK1, COL1A2, TOX2, HIVEP2, FARP1, TNPO1, COLGALT2, ZBTB18, ZC3H14, CLIP2, MPPED1, SETD2, COL1A1, NCAPD2, NLGN3, SCN3A, PSMD2, EZH1, ST6GALNAC6-1, MIER3, HERC4, PPP1R12A, ENSG00000285982, SNX8, PIK3C3,
UNC79, UBR3, ZDHHC13, KANK2, GALNT8, FLII, LRP8, PLXNA1, NEDD9, SMG5, AKT3, HECTD4, PTPRA, SEMA3E, SRSF4, GPR161, PLTP, ATP1A2, ATP8A1, PRKAR2B, PPP2R1A, RBM15, GTPBP10, USP42, CLPB,
ACVR1C, SORL1, EGR3, STK38, GPR176, AKAP11, UBE2G2, MOB1A, LOXL2, NADK2, ACHE, NRXN3, KCTD20, ALG8, PDZRN3, LUC7L3, GAA, TMEM63B, PDCD11, SUSD6, CMIP, CCNJ, CCN3, DAG1, UXS1,
TRAPPC12, SESTD1, GLUL, SLC25A42, EHBP1, SOX4, ANK2, SEC24A, WASL, MTCH2, PSMA2, GRM5, ABHD5, ARL6IP6, DHX8, PGD, PAN3, PDK1, GLG1, IGF1R, IQSEC1, CCNB2, GTF3C2, NDFIP2, PSMB4,
PTPRK, TFDP2, DOP1B, NUP214, ARFGEF3, NAA25, ABCB9, ATP5PB, ASB8, ARHGEF10L, URGCP, ADNP, AAGAB, INTS4, ATP9A, PTEN, TENM1, GOLPH3, COPS2, MON2, PTPN23, ENOX1, ADGRG6, ZFX, PTPRZ1,
APP, ZMYM3, SLC35A4, TMEM87A, AP1S2, STRN, ADAM12, PRKAR1A, SLC25A36, ZDHHC17, GAPVD1, ANK3, SQSTM1, FOCAD, BMPR2, MAN1A2, MSI2, TP53BP1, EPRS1, PANK1, SLC11A2, KCNQ2, DENND5B, CNIH1, SPAG9,
PPP1R16B, NDN, CISD1, LOX, PDIA4, TBC1D32, CCNA2, HIC1, DIP2C

Targets supported by HITS-CLIP, PAR-CLIP (53):
- ADIPOR2 (adiponectin receptor 2)
- UBQLN2 (ubiquilin 2)
- ANKRD17 (ankyrin repeat domain 17)
- ABCA2 (ATP binding cassette subfamily A member 2)
- FAIM (Fas apoptotic inhibitory molecule)
- ARRDC3 (arrestin domain containing 3)
- SETX (senataxin)
- SF3B1 (splicing factor 3b subunit 1)
- BCOR (BCL6 corepressor)
- MARS1 (methionyl-tRNA synthetase 1)
- WIPF1 (WAS/WASL interacting protein family member 1)
- GORASP1 (golgi reassembly stacking protein 1)
- USP47 (ubiquitin specific peptidase 47)
- VCPIP1 (valosin containing protein interacting protein 1)
- FBXW7 (F-box and WD repeat domain containing 7)
- YIPF5 (Yip1 domain family member 5)
- CBLL1 (Cbl proto-oncogene like 1)
- G3BP2 (G3BP stress granule assembly factor 2)
- HP1BP3 (heterochromatin protein 1 binding protein 3)
- UBE4A (ubiquitination factor E4A)
- BAG6 (BAG cochaperone 6)
- UBE3C (ubiquitin protein ligase E3C)
- RC3H1 (ring finger and CCCH-type domains 1)
- TCEAL4 (transcription elongation factor A like 4)
- SF1 (splicing factor 1)
- PLXNB2 (plexin B2)
- GDF15 (growth differentiation factor 15)
- MAPK1IP1L (mitogen-activated protein kinase 1 interacting protein 1 like)
- ATXN1 (ataxin 1)
- PEG10 (paternally expressed 10)
- HSPA8 (heat shock protein family A (Hsp70) member 8)
- MBNL1 (muscleblind like splicing regulator 1)
- ABHD2 (abhydrolase domain containing 2, acylglycerol lipase)
- CHD9 (chromodomain helicase DNA binding protein 9)
- SBNO1 (strawberry notch homolog 1)
- ZNF318 (zinc finger protein 318)
- IPO7 (importin 7)
- FBXO7 (F-box protein 7)
- CCND1 (cyclin D1)
- DHDDS (dehydrodolichyl diphosphate synthase subunit)
- ARL5B (ARF like GTPase 5B)
- CDK16 (cyclin dependent kinase 16)
- DHCR24 (24-dehydrocholesterol reductase)
- USP31 (ubiquitin specific peptidase 31)
- FRYL (FRY like transcription coactivator)
- PPP3CA (protein phosphatase 3 catalytic subunit alpha)
- MAFB (MAF bZIP transcription factor B)
- UBR4 (ubiquitin protein ligase E3 component n-recognin 4)
- RTN3 (reticulon 3)
- CCNB1 (cyclin B1)
- ZNF207 (zinc finger protein 207)
- GPBP1L1 (GC-rich promoter binding protein 1 like 1)
- SIN3A (SIN3 transcription regulator family member A)

Targets supported by Luciferase Reporter Assay (6):
- COL10A1 (collagen type X alpha 1 chain)
- COL3A1 (collagen type III alpha 1 chain)
- COL4A1 (collagen type IV alpha 1 chain)
- COL4A2 (collagen type IV alpha 2 chain)
- COL5A2 (collagen type V alpha 2 chain)
- TET2 (tet methylcytosine dioxygenase 2)

Targets supported by PAR-CLIP (570):
CDV3, GRK2, M6PR, PROK2, PUM1, LRIG3, THOC7, EDC3, ATP5MC1, CHPF2, CLPP, PFDN1, DDB1, RAB30, ANP32A, SP1, TNRC6A, DOT1L, MTMR4, RUVBL2, DDX1, FANCM, PDHX, CLTC, RPL3,
SLC6A8, PDIK1L, PSMD4, ZNF468, MTSS2, EFNA1, PRDM4, AGPAT5, DDX23, GRIK3, CPEB3, HNRNPA1, LMAN2, LZTR1, CXADR, PHB2, ELMO2, H4C8, ACTN4, GSK3A, ATN1, USP9Y, DESI2, CNOT1, CHTF8,
ANAPC16, CUEDC2, SMARCE1, TMED10, P3H4, ERF, CBL, RLIG1, PBK, DGKD, WDR73, SLC27A4, GNL3, SLC39A14, MTA2, MTMR12, EIF2S1, AKIRIN1, CBX3, PREX1, PSMD14, TRIM36, ENSG00000284292, ATF6, CTNNB1,
BNIP2, C5orf24, SMC2, FBXO30, SYPL1, ORAI1, CALM3, GPATCH8, MAF1, SMCR8, TBC1D23, SRSF1, USPL1, LETMD1, UBE2S, KLF7, KDM7A, ELAVL2, STAU1, BPNT2, GPI, ARRDC4, HIC2, KITLG, WFIKKN2,
GABPB1, VARS2, ESRRA, ALAS1, SEC23IP, ELAVL1, FXR2, PLAG1, BAZ2A, QSER1, LRRC8A, USP34, SPC24, EIF2AK3, ZNF518A, CBX2, RBL2, DICER1, GSK3B, GALNT2, COPE, DDOST, C6orf163, SELENON, KPNB1,
WDR82, DNMT3A, JDP2, MKRN1, NFYC, SNRNP200, DCP2, ADARB1, AKIP1, SMARCD1, SLC50A1, ZCCHC3, ALG5, TRUB2, PTBP1, TRAP1, GPR137, BLTP2, TUBG1, PABPC1, MARVELD2, NFYB, STARD7, ZZEF1, ERCC4,
PHF12, MAZ, SCAMP3, MRPL30, WDR6, TRAF4, RASSF5, CSNK2A3, RARG, MCL1, NDUFS2, PRPF8, CDKN1B, CKAP4, RNF166, CUX1, RAF1, CEP72, PHGDH, SMNDC1, ANKRD52, PRMT2IP, DENND4B, UBN1, UBTD2,
SLC39A6, TARDBP, LPCAT3, CDC6, HSPA13, RABGGTB, GEMIN4, ZNF454, KMT2D, NFAT5, GSTP1, SETD5, SELENOK, RLF, ISG20L2, NOP9, RASA1, CALM1, XPO6, JAGN1, RIBC2, DCTN1, EPM2AIP1, WNK1, ZNF217,
WAC, TOE1, RFWD3, NUAK2, CDC7, MED13, ARID4B, ANP32E, SMC1A, SLC39A7, MRPS26, WDR90, POLB, PAICS, SP3, FDPS, MDK, CX3CL1, TUBA1B, TOP2A, B4GALT3, TUT1, SENP6, ATXN7L3, AP1S1,
CNOT6, PHF8, P4HB, CDC42SE1, SMC3, EXOC2, ZKSCAN1, CRTC3, DPAGT1, PRKDC, SNRPB, CNOT7, ACSS1, GNAS, SMAD3, E2F7, MLEC, NACA2, RNF167, GET3, PPP2R5D, JMJD6, GRPEL2, CRY2, ELOC,
SLC44A2, APC, DNAAF9, GP1BB, ATG5, RIF1, OAZ1, SUN1, DCAF7, SERPINB6, ZMYND11, EML4, RPS16, TSEN54, PPIB, HERC1, PARP1, CLCN3, AP5Z1, SETD1B, GNB4, SPATA2, KLF9, RPS15A, ORAI3,
SACS, LRRC42, DNAJA3, ATP5F1A, MDM2, CBX5, GATAD2A, DIPK2A, TXNL4A, MOSMO, SLC31A1, ROBO1, ARHGEF11, HSP90B1, SH3PXD2A, ACTR5, AP1M2, MGAT5, DHRS3, RNF126, SUB1, CCNT2, DLG5, MEA1, TAF7,
CCT7, LCOR, CPSF1, MATCAP1, IFI30, LRRC59, PIK3R1, WIPF2, SCNM1, PEBP1, KLHDC10, ANKLE2, TBK1, WDR26, TRAM1, CPSF2, NEK9, TMTC3, BRWD3, FAM120A, NCSTN, PUM2, RPL18, BAHD1, POLL,
SEC61A1, OTUD3, TMEM134, BLCAP, PSD3, ATXN7L3B, BRD4, FBRS, TSPYL2, HYOU1, DUSP8, YRDC, ZNF367, FLOT2, ZNF28, MCM7, ATP1B1, PRP4K, MORC2, ARK2N, PSMC3, CD276, CHD4, DNAJA1, ATXN7L1,
ZFYVE26, ATP5MF, MTPAP, ZBTB10, SZT2, CIAPIN1, KLHL15, NUP58, NOTCH2, DCAF8, CPD, G3BP1, ZBTB43, DLGAP4, ADAM15, CATSPERG, ACLY, PXDN, NKIRAS2, YTHDF3, TXN, ABHD13, CHTOP, PITPNA, H1-2,
ABHD14B, SAE1, TSPAN3, NBAS, ATF4, CGRRF1, TRAPPC2L, SETD7, LARP4B, CRTAP, AHSA1, REST, COPS3, ANKRD13B, SCARB2, FZD6, KLF2, NRARP, BRD2, OS9, PRRC2C, NFE2L1, IFNAR1, OLR1, FHDC1,
IP6K2, PHF3, SON, TCERG1, HNRNPA2B1, VPS26B, TXNIP, FOS, CCT8, KXD1, CFTR, RTN4, ZNF134, HNRNPU, TRIM28, NME6, CELSR3, NAP1L5, ZFP91, OCLN, TUBGCP2, SLC7A5, ALG12, ILF2, NME3,
CZIB, CHRAC1, CAPZA1, KIF23, RRN3, DDX24, TCP1, SCAF11, MAP2K3, PLD3, SMIM13, FDFT1, NCOR2, NECAB1, TMED9, MTCL2, INTS1, RALGAPB, TCF4, ACACA, QPCTL, LNX2, RBM26, DDIT3, TMEM258,
HINT2, LRFN4, STRN4, HNRNPH2, SMU1, TSLIG3A, HNRNPL, EDC4, SRF, FADS2, CTDSPL2, RPS29, CALM2, CSNK2A1, NCOA4, VPS28, BICD2, HNRNPH3, SLC35A2, ANKFY1, DAZAP2, POLR2C, MPRIP, NUBPL, PI4KB,
RPL27A, FAF2, NFKBIA, RPL35, MIDN, ARID5B, HID1, ALYREF, KLHL28, RAD21, RAB11FIP1, GINS1, PACSIN2, TTC3, FNBP1, TUBB, PRR14, RNF41, KMT2A, ELL, INPPL1, RPN2, ZFP36L1, POLR2A, ARHGDIA,
MFN2, SLC19A2, SLC38A2, HROB, ZNF462, FEM1C, HSP90AB1, SPEN, ZDHHC3, MRPL3, USP46, MDC1, RDH10, RCC1, BCAS3, DPM2, EIF1AD, L3MBTL2, PYURF, EP400, CALD1, NDUFV1, YWHAE, BRAP, IFRD2,
CCT4, PRR3, IARS1, VIPAS39, TMEM186, MT-ND3, HNRNPA0, GALNT1, MIS12, ZBTB8A, GET1, STIM1, SLC5A3, KCNJ13, GCN1, TRIM5, KLHL8, CSNK1D, GRB2, KDELR2, MCM5, PRAG1, SLC7A6, FAM222B, KDM5C,
SCAI, BEX3, CDPF1, ST3GAL1, TYW3, USP7, LRP6, ATP5MC3, TSPYL4, TUBB4B, REV1, PSMB5, TMEM109, MYB, ARCN1, ARID1A, PCGF3, BBC3, BAMBI, SACK1D
